# hsa-miR-130b-3p

Organism: Homo sapiens
Source: Harmonizome dataset MiRTarBase microRNA Targets
Set type: microRNA
Association: target gene-microRNA associations from low-throughput or high-throughput microRNA targeting studies
Measurement: association by data aggregation

Genes (251):
SAMTOR, SGMS1, LBR, FYCO1, RPA2, CKAP5, CSF1, ARHGAP1, ZBTB4, DYNLL2, EGLN3, WDR33, PHF3, MAN1C1, NIN, VCPKMT, HARS1, CNOT12, TNFRSF21, PPP6R2, RSRP1, ASF1A, KLF9, TGFBR2, TRIM59,
PHAF1, PSMD9, TMEM9B, PTPN4, HIVEP2, UBXN2A, ATE1, HOXC8, TRIP10, PDRG1, RPRD1B, HABP4, NAA30, ZEB1, ARL1, RAP2C, RASSF8, CD164, NACC2, SRSF7, PTP4A1, CASP2, OTUD4, AGO1, NDEL1,
CNOT1, PTPRG, HIF1AN, PALS1, PTER, KMT2D, RB1, SLC35D1, GRAMD1A, HEG1, TMEM168, E2F1, FBXL5, MTRFR, UVRAG, ZBTB8A, ANKRD52, ZNF567, IER3IP1, CDK19, POGK, SPART, MAPRE3, SGTB, CNOT6,
RAB5A, CD2AP, SNX12, RUNX3, TES, STRBP, ARCN1, CPPED1, SCAMP2, KIAA1549, MB21D2, ZNF417, ANKFY1, TOM1L2, FAT3, F3, GPATCH2, THOP1, RAB5B, MPHOSPH9, SH3PXD2A, BNIP2, FOXJ3, BRWD1, ARHGAP12,
PGRMC1, SMCR8, BLCAP, TP53INP1, SFXN5, RAB12, SEC23B, TAX1BP1, ACVR1, DDX6, MKRN2, RAB1B, LDLR, EPHA4, MID1IP1, TRPC3, EPC1, MTMR9, EZH1, JARID2, TRIM2, IKZF4, WEE1, PSAP, RDH11,
ATP6V1C1, SEL1L3, STYX, KLHL21, AKAP11, SECISBP2L, GPR137C, SON, TMEM127, NCKAP5, NR2C2AP, BTG3, KMT5B, PPARG, BAHD1, VLDLR, SNAPIN, PRNP, RNF145, STK11, PXYLP1, ZNF217, KLHL28, HSP90B1, HNRNPUL1,
DUSP8, ADAR, HHEX, DICER1, NIBAN1, CBFB, RAB34, COX10, CLIC4, PBXIP1, SIX4, PRKAA1, SOCS4, SMYD2, BTBD10, PPP1R9A, PAPOLA, KCTD20, PDZD11, SUN2, ATMIN, KBTBD2, GPATCH8, MBNL1, SYBU,
TENT2, SLMAP, MIMS1, ARL6IP1, PDZD8, ADARB1, CRY2, RASSF1, ICMT, NFIB, MTMR4, CLIP1, EGR2, DCAF8, PRUNE2, SH3BP5, CAPZB, DSTYK, CNOT4, FBXO28, LRP8, TSG101, ASB6, MAN1A2, TOLLIP,
KCTD10, MAP7, TCF4, SLC44A1, MSANTD4, ZNF264, LIMA1, GFOD1, MREG, GLE1, TMEM109, SRSF2, ARRDC3, SMAD4, GAS1, DDX5, ANKRD29, UQCRQ, AHR, SLC10A3, KLF11, C3orf38, HOXA5, GOPC, CSNK1G1,
PPP1R15B, RGMB, RNF41, SLAIN1, EFCAB14, KATNAL1, ARID4B, PPP6R3, SPATA2, NR3C1, SPOPL, GRB10, GNB5, ZNF202, SLC5A3, LPGAT1, MIDN, SERINC3, BTBD3, SESTD1, KANSL1, PDE3B, ENPP5, HCCS, POGZ,
ZCCHC14

Link: http://mirtarbase.mbc.nctu.edu.tw/php/detail.php?mirtid=MIRT000335
